Relations of Homo sapiens RBSN in curated interaction databases, through Pathway Commons

RBSN interacts with AGTR1 (IntAct/BioGRID) [PMID 28298427]; ANKFY1 (BioGRID) [PMID 34079125]; APP (BIND); ARL5A (BioGRID) [PMID 35844135]; ATF2 (BIND) [PMID 15546613]; ATG16L1 (BioGRID) [PMID 37689310]; ATG9A (BioGRID) [PMID 34369648]; AVIL (IntAct/BioGRID) [PMID 28514442, 33961781]; CEBPA (BIND) [PMID 15588942]; CEBPD (BIND) [PMID 15588942]; CEBPE (BIND) [PMID 15588942]; CREBBP (BIND) [PMID 15619633]; DISC1 (IntAct/BioGRID) [PMID 17043677, 31413325]; DNAJC13 (IntAct) [PMID 21510942]; DNAJC5 (IntAct/BioGRID) [PMID 29997244]; DNMT1 (BIND) [PMID 15688037]; DNMT3A (BIND) [PMID 15688037]; DNMT3B (BIND) [PMID 15688037]; DTNBP1 (IntAct/BioGRID) [PMID 17043677]; E2F1 (BIND) [PMID 10766737, 11799067]; E2F2 (BIND) [PMID 10766737]; E2F3 (BIND/IntAct) [PMID 10766737, 22157815]; E2F4 (BIND) [PMID 10766737, 11799067, 15525513, 15782160]; EGFR (IntAct/BioGRID) [PMID 21510942, 35384245]; EHD1 (IntAct/BioGRID/HPRD) [PMID 15020713, 16251358, 20329706, 28514442, 33961781].
RBSN interacts with EHD2 (IntAct/BioGRID) [PMID 15020713]; EHD3 (IntAct/BioGRID) [PMID 15020713, 16251358, 28514442, 33961781]; EHD4 (IntAct/BioGRID) [PMID 28514442, 33961781]; ELP3 (BIND) [PMID 15616580]; FGFR1 (IntAct/BioGRID) [PMID 35384245]; FGFR4 (IntAct/BioGRID) [PMID 35384245]; H3-4 (BIND) [PMID 15619633, 16025112]; H4C1 (BIND) [PMID 15688037]; H4C11 (BIND) [PMID 15688037]; H4C12 (BIND) [PMID 15688037]; H4C13 (BIND) [PMID 15688037]; H4C14 (BIND) [PMID 15688037]; H4C15 (BIND) [PMID 15688037]; H4C16 (BIND) [PMID 15688037]; H4C2 (BIND) [PMID 15688037]; H4C3 (BIND) [PMID 15688037]; H4C4 (BIND) [PMID 15688037]; H4C5 (BIND) [PMID 15688037]; H4C6 (BIND) [PMID 15688037]; H4C8 (BIND) [PMID 15688037]; H4C9 (BIND) [PMID 15688037]; HDAC1 (BIND) [PMID 15619633, 15688037]; HDAC2 (BIND) [PMID 15619633]; HDAC3 (BIND) [PMID 15619633]; HDAC4 (BIND) [PMID 15619633].
RBSN interacts with HDAC5 (BIND) [PMID 15619633]; HES1 (BIND) [PMID 15546612]; HOOK1 (BioGRID) [PMID 28718761]; HSPA8 (BioGRID) [PMID 19931244]; HULC (BioGRID) [PMID 32572027]; IFFO1 (IntAct/BioGRID) [PMID 28514442, 33961781]; IFITM1 (BioGRID) [PMID 34709727]; IFITM3 (BioGRID) [PMID 34709727]; JUN (BIND) [PMID 15546613]; KAT2B (BIND) [PMID 15616580]; KRT25 (BIND) [PMID 15546612]; KTI12 (BioGRID) [PMID 33417976]; LAMP2 (BioGRID) [PMID 34079125]; LMX1B (IntAct/BioGRID) [PMID 28514442, 33961781]; MAGEA3 (BioGRID) [PMID 31267705]; MAPK14 (HPRD) [PMID 16138080]; MECP2 (BIND) [PMID 14633992]; MUSK (IntAct/BioGRID) [PMID 28514442, 33961781]; MYH1 (BioGRID) [PMID 33961781]; MYH7 (BioGRID) [PMID 33961781]; NINL (IntAct/BioGRID) [PMID 26638075]; OPRD1 (BioGRID) [PMID 28388416]; PCDHA4 (IntAct/BioGRID) [PMID 28514442, 33961781]; PDHA1 (BioGRID) [PMID 35271311]; PIAS2 (BIND) [PMID 15580267].
RBSN interacts with POLR2A (BIND) [PMID 15546612]; PTK2 (BioGRID) [PMID 19931244]; RAB14 (BIND/BioGRID/HPRD) [PMID 16034420]; RAB1A (IntAct) [PMID 22939626]; RAB22A (BioGRID) [PMID 16034420]; RAB24 (BIND/BioGRID) [PMID 16034420]; RAB2A (HPRD) [PMID 16034420]; RAB4A (BIND/IntAct/BioGRID/HPRD) [PMID 11788822, 16034420, 29997244, 32296183, 34079125]; RAB5A (IntAct/BioGRID/HPRD) [PMID 11062261, 15328530, 16034420, 20534488, 29568061, 34079125]; RAB5C (BIND/IntAct/BioGRID) [PMID 12493736, 16034420, 25114243, 34079125]; RAB7A (BioGRID) [PMID 34432599]; RBL2 (BIND) [PMID 15525513]; RBPJ (BIND) [PMID 15546612]; REST (BIND) [PMID 15035981]; SMARCA4 (BIND) [PMID 15035981, 15616580]; SMARCA5 (BIND) [PMID 15616580]; SMARCC2 (BIND) [PMID 15035981]; SNCA (BioGRID) [PMID 36634849]; SP1 (BIND) [PMID 15619633]; SP3 (BIND) [PMID 15619633]; STX7 (BioGRID) [PMID 34079125]; SUPT16H (BIND) [PMID 15546612]; TGOLN2 (IntAct/BioGRID) [PMID 29568061]; TP53 (BioGRID) [PMID 32807901]; TRIM25 (BioGRID) [PMID 29117863].
RBSN interacts with VPS33A (BioGRID) [PMID 29778605]; VPS45 (IntAct/BioGRID/HPRD) [PMID 11062261, 19931244, 25416956, 26344197, 28514442, 33961781 and 1 more]; YTHDC1 (BioGRID) [PMID 34048709]; YWHAH (IntAct/BioGRID) [PMID 36931259].